Organism: Rattus norvegicus
Source: Alliance of Genome Resources disease annotations
Evidence codes: IEA electronic annotation

Associated genes (1):
- Rbsn (rabenosyn, RAB effector): implicated via orthology, IEA based on RBSN (Hsa)

Disease: Kariminejad neurodevelopmental syndrome
An autosomal recessive intellectual developmental disorder characterized by global developmental delay with delayed walking by a few years, speech delay, and impaired intellectual development that has material basis in homozygous mutation in the RBSN gene on chromosome 3p25.
Identifier: DOID:0061158
Synonyms: KAREVS; KARIMINEJAD-REVERSADE NEURODEVELOPMENTAL SYNDROME
Parent terms: is a autosomal recessive intellectual developmental disorder
